Organism: Homo sapiens
Source: Harmonizome dataset CTD Gene-Disease Associations
Set type: disease
Association: gene-disease associations by manual literature curation
Measurement: association by literature curation

Genes (60):
CFTR, NPY, IL4, HNMT, HRH1, VIP, TBXA2R, IL6, IFNG, TNF, IL5, IL13, CXCL8, CAT, NOS2, CCL2, IL1B, CCL11, ALB, IL2, IL10, TH, CYP3A4, FOS, CSF2,
CCND1, GSTP1, MPO, SLC22A2, MMP9, EGFR, CYP1A1, MAPK1, RELA, CCL3, FAS, IL1A, ICAM1, IL12B, DDIT3, NOS3, SELP, MAPK3, HSPA5, VEGFA, JUN, PTGS2, EGR1, TP53, CD44,
CASP3, BAX, CYP1A2, GFAP, ALOX5, AR, EEF2, GSR, TIMP1, NGF

Gene list: Rhinitis
A upper respiratory infectious disease which involves irritation and inflammation of the mucous membrane of the nose due to viruses, bacteria or irritants. The inflammation results in generation of excessive amounts of mucus leading to runny nose, as well as nasal congestion and post-nasal drip. (Human Disease Ontology, DOID_4483)
Link: http://ctdbase.org/detail.go?type=disease&acc=MESH:D012220
